Organism: Homo sapiens
Source: ChEA3 tissue library, pancreas
Content: genes co-expressed with the factor in samples of this tissue

Co-expressed genes (300):
MRPL4, MRPL38, THAP4, HSPBP1, ZNF581, YDJC, BCKDK, ISOC2, POLR2E, RBM42, SLX9, MRPL12, NSUN5, TSEN34, POLD2, TOP1MT, TUFM, MLF2, CHMP6, AKT1S1, ALDOA, MVB12A, RNH1, TWF2, ADISSP,
GALK1, CCDC106, PPAN, DNAAF5, SIGMAR1, HDHD5, KIF22, TMEM120A, RAD23A, DOHH, PPP4C, CLPP, WDR18, KLF16, ENTREP3, DNTTIP1, CD320, SNX21, PUF60, EMD, LRWD1, GGN, RITA1, PPP1CA, LMNB2,
NPAS1, NACC1, UBAC1, NOC2L, SLC10A3, ACOT7, FARSA, FAM53A, MRM1, THAP8, PLIN3, PEX11G, PRR7, ST6GALNAC4, COPS6, ADRM1, SGTA, ZBTB45, RALY, MOSPD3, TMEM161A, CCDC124, TFPT, ESS2, FDXR,
IMP4, PYCR1, PMPCA, ABHD14B, TAF6, SLC25A1, OSR2, TYSND1, SLC35E4, CHLSN, ELK1, GTPBP6, UBL4A, EEFSEC, MAP2K2, RNF26, MRPL28, TSPO, DBNDD2, SLC25A39, FOXD2, ZNF524, IMPDH1, NAA10, NLRX1,
PRPF31, ASMTL, ZNF668, SCAMP3, MLST8, CCDC22, BSG, SNX15, CRAT, TOR2A, UBTD1, YIF1B, SAMD1, GPKOW, PRMT1, TUBG1, DDX54, FAM174C, SLC25A6, C11orf68, TOMM40, STX10, IRAK1, ZFPL1, HPCAL1,
RAVER1, FN3KRP, ZIC2, CASTOR1, ZMYND19, COMT, MYBBP1A, RPL8, ORAI1, PRRX2, RNPS1, CARM1, CTU1, GPR137, CDCA7, ARMC6, SBK3, TSC22D4, SPNS1, NCLN, ACD, TRAP1, SRM, TBL3, NME4,
ZDHHC12, ANKRD13B, OPRL1, RUVBL2, GPS1, ZNF296, FASTKD4, ARHGDIA, PEX14, MYPOP, NOB1, SLC7A5P1, MRGBP, RAC3, BCL2L12, SNTA1, SYDE1, PRELID1, ABC13-48559800H2.1, CHRNA10, PEX10, RRP1, PLK1, KREMEN2, AC112497.1,
EMP3, TPRA1, CDC25B, ECSIT, PDF, CDK2AP2, DDA1, SLC25A10, ABHD8, MCM7, MEN1, TNNT1, CDCA4, HACL2, TIMM44, C1QL4, GRHPR, ATAD3A, FAHD2B, ERCC1, MRPS34, RHOG, KCTD5, MRPS2, SLC39A3,
RRS1, DLX4, CPTP, CORO1B, SNX8, EPOP, ZNF696, TEDC2, DLX1, FBXW9, HASPIN, NDE1, PRRT1, CFL1, CCDC74A, DLX2, UCN, JOSD2, MAF1, SERTAD3, MDH2, TSPAN4, EIF3G, MRPL37, SLC35F2,
GNB2, TYMS, F12, UBE2I, RPS2, RHBDD3, CENPI, TRERF1, HEXIM2, WRAP73, KHSRP, TSSC4, C8orf82, ATP5MF-PTCD1, GRWD1, PRKAR1B, PGLS, ZNF837, PTDSS2, RCC1L, MPG, SLC25A22, PLPP7, MEPCE, PFN1,
NFIX, DAZAP1, ATIC, BRME1, GET3, ARAF, OTX1, UHRF1, CCDC137, ECT2, NT5C3B, ARMC7, AC129492.1, ZIC5, THOP1, DUSP5P1, SPACDR, TADA3, LRFN1, UBE2M, CDK16, CTB-50L17.10, LSM4, TSSK5P, ACOT8,
PRRT4, MON1A, GTSE1, NCAPH, RAD54L, MCIDAS, VARS1, CDT1, NR1H2, SDF4, NTHL1, U2AF2, PHLDA1, SF3B4, CTU2, LAGE3, RNF126, GRK6, SUGCT, TSSK6, NAA80, ADGRE5, PHLDA2, DLK2, ZNF408

Transcription factor: SNAPC2 (small nuclear RNA activating complex polypeptide 2)
